behavioral response to nicotine
Canis lupus familiaris, Gene Ontology annotations

Any process that results in a change in the behavior of an organism as a result of a nicotine stimulus.

Identifier: GO:0035095
Synonyms: behavioural response to nicotine
Parent terms: is a adult behavior; part of response to nicotine
Aspect: biological process
Evidence codes: IEA electronic annotation

Genes annotated directly: involved in, IEA (4):
CHRNB1 CHRNB2 CHRNA5 CHRNA4
